Gene list: rectal gland
Species: Homo sapiens
Database: Harmonizome dataset TISSUES Text-mining Tissue Protein Expression Evidence Scores
Description: An evagination of the terminal portion of the intestine of Elasmobranchii. Function formerly thought to be related to digestion or excretion, but now considered to secrete high concentrations of excess sodium chloride. Found also in the coelacanth Latimeria chalumnae. (BRENDA Tissue and Enzyme Source Ontology, BTO_0001157)
Set type: tissue
Association: protein-tissue associations from automated text-mining of biomedical literature
Measurement: association by text-mining

Genes (149):
- DNAH8 (dynein axonemal heavy chain 8)
- VIP (vasoactive intestinal peptide)
- NPPC (natriuretic peptide C)
- CFTR (CF transmembrane conductance regulator)
- SVIP (small VCP interacting protein)
- SGK2 (serum/glucocorticoid regulated kinase 2)
- DLST (dihydrolipoamide S-succinyltransferase)
- FXYD3 (FXYD domain containing ion transport regulator 3)
- FXYD1 (FXYD domain containing ion transport regulator 1)
- TBK1 (TANK binding kinase 1)
- ATP11A (ATPase phospholipid transporting 11A)
- SGSM3 (small G protein signaling modulator 3)
- SLC12A2 (solute carrier family 12 member 2)
- IL4I1 (interleukin 4 induced 1)
- TYR (tyrosinase)
- SST (somatostatin)
- TALDO1 (transaldolase 1)
- SGK1 (serum/glucocorticoid regulated kinase 1)
- KCNQ1 (potassium voltage-gated channel subfamily Q member 1)
- PYCR1 (pyrroline-5-carboxylate reductase 1)
- SLC12A1 (solute carrier family 12 member 1)
- NPPA (natriuretic peptide A)
- ANTXR2 (ANTXR cell adhesion molecule 2)
- SGK3 (serum/glucocorticoid regulated kinase family member 3)
- DUOX2 (dual oxidase 2)
- IDH2 (isocitrate dehydrogenase (NADP(+)) 2)
- MGAM (maltase-glucoamylase)
- CASR (calcium sensing receptor)
- KCNE3 (potassium voltage-gated channel subfamily E regulatory subunit 3)
- SLC14A2 (solute carrier family 14 member 2)
- MLYCD (malonyl-CoA decarboxylase)
- ATP6V0A1 (ATPase H+ transporting V0 subunit a1)
- GLUL (glutamate-ammonia ligase)
- ACOX1 (acyl-CoA oxidase 1)
- CTRL (chymotrypsin like)
- PRKG1 (protein kinase cGMP-dependent 1)
- NME3 (NME/NM23 nucleoside diphosphate kinase 3)
- NME4 (NME/NM23 nucleoside diphosphate kinase 4)
- SLC9A3 (solute carrier family 9 member A3)
- ABCC3 (ATP binding cassette subfamily C member 3)
- GUCY2C (guanylate cyclase 2C)
- NPR1 (natriuretic peptide receptor 1)
- CDKN2A (cyclin dependent kinase inhibitor 2A)
- RIPK4 (receptor interacting serine/threonine kinase 4)
- KCNE1 (potassium voltage-gated channel subfamily E regulatory subunit 1)
- AQP4 (aquaporin 4)
- VIPR1 (vasoactive intestinal peptide receptor 1)
- CST4 (cystatin S)
- CARS1 (cysteinyl-tRNA synthetase 1)
- AGT (angiotensinogen)
- CIB1 (calcium and integrin binding 1)
- CALCRL (calcitonin receptor like receptor)
- COLQ (collagen like tail subunit of asymmetric acetylcholinesterase)
- CS (citrate synthase)
- DUOX1 (dual oxidase 1)
- MCM9 (minichromosome maintenance 9 homologous recombination repair factor)
- RASEF (RAS and EF-hand domain containing)
- SLC26A4 (solute carrier family 26 member 4)
- AMY2A (amylase alpha 2A)
- SLC25A16 (solute carrier family 25 member 16)
- OGDH (oxoglutarate dehydrogenase)
- ABCC4 (ATP binding cassette subfamily C member 4 (PEL blood group))
- RPIA (ribose 5-phosphate isomerase A)
- AK6 (adenylate kinase 6)
- PTHLH (parathyroid hormone like hormone)
- CDK4 (cyclin dependent kinase 4)
- CDK6 (cyclin dependent kinase 6)
- CALCR (calcitonin receptor)
- SUCLG2 (succinate-CoA ligase GDP-forming subunit beta)
- GRP (gastrin releasing peptide)
- TAGLN (transgelin)
- NME2 (NME/NM23 nucleoside diphosphate kinase 2)
- CDKN1A (cyclin dependent kinase inhibitor 1A)
- CDKN2D (cyclin dependent kinase inhibitor 2D)
- SLC8A1 (solute carrier family 8 member A1)
- KLK1 (kallikrein 1)
- KAT6A (lysine acetyltransferase 6A)
- ERAP2 (endoplasmic reticulum aminopeptidase 2)
- SLC25A30 (solute carrier family 25 member 30)
- CDK2 (cyclin dependent kinase 2)
- CD1D (CD1d molecule)
- MIRLET7D (microRNA let-7d)
- DDC (dopa decarboxylase)
- SETDB1 (SET domain bifurcated histone lysine methyltransferase 1)
- IL22 (interleukin 22)
- CUTA (cutA divalent cation tolerance homolog)
- ZBTB7B (zinc finger and BTB domain containing 7B)
- ERAP1 (endoplasmic reticulum aminopeptidase 1)
- SBDS (SBDS ribosome maturation factor)
- KIN (Kin17 DNA and RNA binding protein)
- CDKN1C (cyclin dependent kinase inhibitor 1C)
- KLRB1 (killer cell lectin like receptor B1)
- ADORA2B (adenosine A2b receptor)
- KLRD1 (killer cell lectin like receptor D1)
- TP53 (tumor protein p53)
- SPRY2 (sprouty RTK signaling antagonist 2)
- PDPK1 (3-phosphoinositide dependent protein kinase 1)
- SATB1 (SATB homeobox 1)
- MTA1 (metastasis associated 1)
- COPS5 (COP9 signalosome subunit 5)
- IGLV2-8 (immunoglobulin lambda variable 2-8)
- EIF4EBP1 (eukaryotic translation initiation factor 4E binding protein 1)
- RPS6KA1 (ribosomal protein S6 kinase A1)
- CCND1 (cyclin D1)
- CDK7 (cyclin dependent kinase 7)
- DAPK1 (death associated protein kinase 1)
- SIX2 (SIX homeobox 2)
- TOX (thymocyte selection associated high mobility group box)
- CDKN1B (cyclin dependent kinase inhibitor 1B)
- BUB1B (BUB1 mitotic checkpoint serine/threonine kinase B)
- CDKN2B (cyclin dependent kinase inhibitor 2B)
- SP3 (Sp3 transcription factor)
- SMAD5 (SMAD family member 5)
- GSTP1 (glutathione S-transferase pi 1)
- ALAS1 (5'-aminolevulinate synthase 1)
- JUN (Jun proto-oncogene, AP-1 transcription factor subunit)
- CD226 (CD226 molecule)
- SQSTM1 (sequestosome 1)
- BCKDHA (branched chain keto acid dehydrogenase E1 subunit alpha)
- LDB3 (LIM domain binding 3)
- PTTG1 (PTTG1 regulator of sister chromatid separation, securin)
- SMPD2 (sphingomyelin phosphodiesterase 2)
- RB1 (RB transcriptional corepressor 1)
- YBX1 (Y-box binding protein 1)
- CTCF (CCCTC-binding factor)
- MYF6 (myogenic factor 6)
- IL1R1 (interleukin 1 receptor type 1)
- LUM (lumican)
- CHKA (choline kinase alpha)
- MTOR (mechanistic target of rapamycin kinase)
- SPHK1 (sphingosine kinase 1)
- HDAC9 (histone deacetylase 9)
- AKT1 (AKT serine/threonine kinase 1)
- SKP2 (S-phase kinase associated protein 2)
- ADORA2A (adenosine A2a receptor)
- H3-7 (H3.7 histone (putative))
- RASSF1 (Ras association domain family member 1)
- H3-3A (H3.3 histone A)
- H3-3B (H3.3 histone B)
- MAPK9 (mitogen-activated protein kinase 9)
- HSF1 (heat shock transcription factor 1)
- DSP (desmoplakin)
- TH (tyrosine hydroxylase)
- CA9 (carbonic anhydrase 9)
- WNT1 (Wnt family member 1)
- GADD45A (growth arrest and DNA damage inducible alpha)
- CD4 (CD4 molecule)
- EIF4E (eukaryotic translation initiation factor 4E)
- MAPK8 (mitogen-activated protein kinase 8)
